Organism: Xenopus laevis
Source: Alliance of Genome Resources disease annotations
Evidence codes: IEA electronic annotation

Associated genes (2):
- rps17.L (ribosomal protein S17 L homeolog): implicated via orthology, IEA based on RPS17 (Hsa)
- rps17.S (ribosomal protein S17 S homeolog): implicated via orthology, IEA based on RPS17 (Hsa)

Disease: Diamond-Blackfan anemia 4
A Diamond-Blackfan anemia that has material basis in heterozygous mutation in the RPS17 gene on chromosome 15q25.2.
Identifier: DOID:0111890
Synonyms: DBA4; RPS17-related Diamond-Blackfan anemia
Parent terms: is a autosomal dominant disease; is a Diamond-Blackfan anemia
